Organism: Homo sapiens
Source: DSigDB
Evidence: Therapeutic Target Database

Inhibitor (6):
ADRA2A, ADRA2B, ADRA2C, HTR2A, MAOA, MAOB

Compound: Tryptoline
